# Pyramidal neuron, Brain

Organism: Homo sapiens
Source: singleCellBase
Tissue: Brain

Markers, PMID 31316211 (1):
- THY1 (Thy-1 cell surface antigen)

Papers: Neuronal vulnerability and multilineage diversity in multiple sclerosis
